Gene list: BL3028 (HIST4H4)
Species: Homo sapiens
Database: Harmonizome dataset NURSA Protein Complexes
Set type: protein complex
Association: protein-protein complex associations by identification of protein in complex recovered using IP-MS
Measurement: protein complex by immuno-precipitation followed by mass spectrometry

Genes (19):
TUBB4B, HSPA6, HECTD3, HSPA5, TUBA3E, CORO1C, TUBB, TUBB2A, HSPA2, RBCK1, TUBB6, HSPA8, NXF3, UBQLN4, PHB1, ACTBL2, NIPBL, CBLC, ANKRD39
